# PRR14

Organism: Homo sapiens
Source: miEAA, NPInter mature

microRNAs (2):
hsa-miR-331-3p hsa-miR-760
